# macrocytosis

Organism: Mus musculus
Source: Mouse Genome Informatics, Mammalian Phenotype annotations of single-gene genotypes

condition in which erythrocytes are larger than normal in size

Genes whose perturbation gives this phenotype (20):
- Lig1 (ligase I, DNA, ATP-dependent): Lig1<tm1Dwm>/Lig1<tm1Dwm> PMID:11896201
- Son (Son DNA binding protein): Son<em1.1Bcgen>/Son<+> PMID:38290089
- Exoc6 (exocyst complex component 6): Exoc6<hbd>/Exoc6<hbd> PMID:4596202
- Polg (polymerase (DNA directed), gamma): Polg<tm1Prol>/Polg<tm1Prol> PMID:19734452
- E2f4 (E2F transcription factor 4): E2f4<tm1Lees>/E2f4<tm1Lees> PMID:10983976; E2f4<tm1Jrn>/E2f4<tm1Jrn> PMID:10983977
- Scarb1 (scavenger receptor class B, member 1): Scarb1<tm1Kri>/Scarb1<tm1Kri> PMID:11861300
- Tspan33 (tetraspanin 33): Tspan33<tm1Stsa>/Tspan33<tm1Stsa> PMID:17158226
- Myb (Myb proto-oncogene, transcription factor): Myb<M303V>/Myb<M303V> PMID:15691758
- Bpgm (2,3-bisphosphoglycerate mutase): Bpgm<m1Pgrs>/Bpgm<m1Pgrs> PMID:32966787
- Tpi1 (triosephosphate isomerase 1): Tpi1<rbc19>/Tpi1<rbc19> PMID:29720471
- Prkag1 (protein kinase, AMP-activated, gamma 1 non-catalytic subunit): Prkag1<tm1.2Mfor>/Prkag1<tm1.2Mfor> PMID:20881209
- Spta1 (spectrin alpha, erythrocytic 1): Spta1<sph-ha>/Spta1<sph-ha> PMID:7059672; Spta1<sph>/Spta1<sph> PMID:7059672
- Blm (Bloom syndrome, RecQ like helicase): Blm<tm1Ches>/Blm<tm1Ches> PMID:9808625
- Myo1c (myosin IC): Myo1c<tm1.1Biat>/Myo1c<tm1.1Biat> PMID:23593477
- Cldn12 (claudin 12): Cldn12<tm1.1(KOMP)Vlcg>/Cldn12<tm1.1(KOMP)Vlcg> PMID:31511021
- Smc6 (structural maintenance of chromosomes 6): Smc6<tm1.1Arln>/Smc6<tm1.1Arln> PMID:23518413
- Heph (hephaestin): Heph<sla>/Heph<sla> PMID:5903585; Heph<sla>/Y PMID:5903585
- Kit (Kit proto-oncogene receptor tyrosine kinase): Kit<W-3Bao>/Kit<W-3Bao> PMID:20536544
- Cdk5rap2 (CDK5 regulatory subunit associated protein 2): Cdk5rap2<an>/Cdk5rap2<an> PMID:4596202
- Kcnn4 (potassium intermediate/small conductance calcium-activated channel, subfamily N, member 4): Kcnn4<tm1Rklr>/Kcnn4<tm1Rklr> PMID:19037656

Identifier: MP:0000248
Synonyms: macrocythemia; megalocythemia; megalocytosis
Parent terms: is a abnormal erythrocyte morphology
